GOMF_LIPASE_ACTIVATOR_ACTIVITY
Homo sapiens, MSigDB 2026.2.Hs, GO molecular function

lipase activator activity

Exact source: GO:0060229

Members (27):
NSMAF, GPIHBP1, FYN, PLAA, BTK, ARHGAP6, CCL3, PDPK1, APOC2, ARF4, CCL8, CASP3, ABHD5, LCK, FABP4, APOA5, STX4, APOH, GM2A, HRAS, SRC, PDGFRA, GNGT1, ARL1, CCL5,
PDGFRB, GNB1
